# lobe system of mushroom body

Organism: Drosophila melanogaster
Source: Alliance of Genome Resources curated wild-type expression

The mushroom body lobe system consists of a vertical (dorsal) branch and a medial branch. In the larva, there are only two lobes (one dorsal, one medial), but remodeling during the pupal stage results in five lobes (two dorsal, three medial) in the adult (Lee et al., 1999).

Genes expressed here (13):
- Alk (Anaplastic lymphoma kinase): (adult stage, in situ reporter) PMID:21949657
- Appl (beta amyloid protein precursor-like): (adult stage, immunohistochemistry) PMID:8764652
- dnc (dunce): (larval stage, in situ reporter) PMID:27747422; (larval stage, in situ reporter) PMID:11807033
- Dop1R2 (Dopamine 1-like receptor 2): (larval stage, immunohistochemistry) PMID:8663989
- Dscam1 (Down syndrome cell adhesion molecule 1): (third instar larval stage, immunohistochemistry) PMID:15339649
- ey (eyeless): (third instar larval stage, in situ reporter) PMID:15339649
- kra (krasavietz): (adult stage, in situ reporter) PMID:21414896
- Nmdar1 (NMDA receptor 1): (adult stage, immunohistochemistry) PMID:18464935
- plum (plum): (prepupal stage P1, immunohistochemistry) PMID:23664613; (third instar larval stage, immunohistochemistry) PMID:23664613; 2 more
- Ras64B (Ras oncogene at 64B): (adult stage, in situ reporter) PMID:21949657
- Rgk1 (Rad, Gem/Kir family member 1): (adult stage, immunohistochemistry) PMID:28416593
- sNPF (short neuropeptide F precursor): (larval stage, immunohistochemistry) PMID:18803813; (larval stage, in situ reporter) PMID:18803813; 1 more
- Tab2 (TAK1-associated binding protein 2): (third instar larval stage, in situ reporter) PMID:15339649; (first instar larval stage, in situ reporter) PMID:11807033; 2 more

Further genes annotated to more specific terms (61):
14-3-3epsilon, 14-3-3zeta, amn, amon, ced-6, CG17646, ChAT, DAAM, DAT, DCP2, Ddc, Delta, dlg1, dpr10, drk, drl, Drl-2, drpr, Eaat2, EcR, Ent2, Fas2, for, fru, Gga,
gish, Gprk2, Gs2, hec, IP3K2, Ir68a, lilli, lncRNA:let7C, Mef2, Mip, mir-let7, mnb, nemy, neur, Nrg, Oamb, Optix, orb2, Pka-C1, Pka-R2, ple, prt, Rdl, rsh, rut,
scb, scrib, Sema1a, SerT, Slob, Tdc2, TER94, trio, VGlut, Wnt5, yin

Identifier: FBbt:00003688
Parent terms: is a synaptic neuropil domain; is a mushroom body neuropil subdivision
Child terms with annotated genes: mushroom body vertical lobe (55); mushroom body medial lobe (55); lobe system of adult mushroom body (64); mushroom body slice (6); mushroom body layer (8); lobe system of larval mushroom body (9)
